# mir874

Organism: Homo sapiens
Source: Harmonizome dataset GeneRIF Biological Term Annotations
Set type: biological term
Association: gene-biological term associations from literature-supported statements describing functions of genes
Measurement: association by literature curation

microRNA 874. microRNAs (miRNAs) are short (20-24 nt) non-coding RNAs that are involved in post-transcriptional regulation of gene expression in multicellular organisms by affecting both the stability and translation of mRNAs. miRNAs are transcribed by RNA polymerase II as part of capped and polyadenylated primary transcripts (pri-miRNAs) that can be either protein-coding or non-coding. The primary transcript is cleaved by the Drosha ribonuclease III enzyme to produce an approximately 70-nt stem-loop precursor miRNA (pre-miRNA), which is further cleaved by the cytoplasmic Dicer ribonuclease to generate the mature miRNA and antisense miRNA star (miRNA*) products. The mature miRNA is incorporated into a RNA-induced silencing complex (RISC), which recognizes target mRNAs through imperfect base pairing with the miRNA and most commonly results in translational inhibition or destabilization of the target mRNA. The RefSeq represents the predicted microRNA stem-loop. [provided by RefSeq, Sep 2009] (NCBI Entrez Gene Database, 100126343)

Genes (2):
- AQP3 (aquaporin 3 (Gill blood group))
- MIR874 (microRNA 874)
